Organism: Mus musculus (genes given as human orthologs)
Source: Harmonizome dataset MPO Gene-Phenotype Associations
Set type: phenotype
Association: gene-phenotype associations from phenotyping studies of knockout mice
Measurement: association by various assays depending on phenotype

Genes (75):
- PRKCG (protein kinase C gamma)
- OPRK1 (opioid receptor kappa 1)
- GRIN1 (glutamate ionotropic receptor NMDA type subunit 1)
- PPP1R9A (protein phosphatase 1 regulatory subunit 9A)
- NOS1 (nitric oxide synthase 1)
- HOMER2 (homer scaffold protein 2)
- POMC (proopiomelanocortin)
- CCKBR (cholecystokinin B receptor)
- GNAZ (G protein subunit alpha z)
- GRK6 (G protein-coupled receptor kinase 6)
- ADRA1D (adrenoceptor alpha 1D)
- DRD4 (dopamine receptor D4)
- DLG4 (discs large MAGUK scaffold protein 4)
- NPY1R (neuropeptide Y receptor Y1)
- SERPINA6 (serpin family A member 6)
- PENK (proenkephalin)
- NACC1 (nucleus accumbens associated 1)
- CYFIP2 (cytoplasmic FMR1 interacting protein 2)
- PPP1R9B (protein phosphatase 1 regulatory subunit 9B)
- WFS1 (wolframin ER transmembrane glycoprotein)
- ADRA1B (adrenoceptor alpha 1B)
- SLC17A8 (solute carrier family 17 member 8)
- GRM5 (glutamate metabotropic receptor 5)
- PRLHR (prolactin releasing hormone receptor)
- TRPV1 (transient receptor potential cation channel subfamily V member 1)
- PDLIM5 (PDZ and LIM domain 5)
- CALCB (calcitonin related polypeptide beta)
- PRKAR2B (protein kinase cAMP-dependent type II regulatory subunit beta)
- SLC6A2 (solute carrier family 6 member 2)
- APBA1 (amyloid beta precursor protein binding family A member 1)
- TAOK2 (TAO kinase 2)
- PLAT (plasminogen activator, tissue type)
- RPS6KA5 (ribosomal protein S6 kinase A5)
- HTR6 (5-hydroxytryptamine receptor 6)
- DRD2 (dopamine receptor D2)
- OPRL1 (opioid related nociceptin receptor 1)
- SLC6A1 (solute carrier family 6 member 1)
- TACR1 (tachykinin receptor 1)
- CREB1 (cAMP responsive element binding protein 1)
- NR4A2 (nuclear receptor subfamily 4 group A member 2)
- CHRNA4 (cholinergic receptor nicotinic alpha 4 subunit)
- FYN (FYN proto-oncogene, Src family tyrosine kinase)
- CACNA1B (calcium voltage-gated channel subunit alpha1 B)
- UNC79 (unc-79 subunit of NALCN channel complex)
- HIPK2 (homeodomain interacting protein kinase 2)
- SLC29A1 (solute carrier family 29 member 1 (Augustine blood group))
- CRHR1 (corticotropin releasing hormone receptor 1)
- DRD5 (dopamine receptor D5)
- HOMER1 (homer scaffold protein 1)
- SLC18A2 (solute carrier family 18 member A2)
- PPP1R1B (protein phosphatase 1 regulatory inhibitor subunit 1B)
- RGS4 (regulator of G protein signaling 4)
- ALDH2 (aldehyde dehydrogenase 2 family member)
- AQP4 (aquaporin 4)
- CNR1 (cannabinoid receptor 1)
- ADGRL3 (adhesion G protein-coupled receptor L3)
- ATP1A1 (ATPase Na+/K+ transporting subunit alpha 1)
- TAMALIN (trafficking regulator and scaffold protein tamalin)
- OPRM1 (opioid receptor mu 1)
- DRD3 (dopamine receptor D3)
- LRRK2 (leucine rich repeat kinase 2)
- PER2 (period circadian regulator 2)
- CD81 (CD81 molecule)
- DRD1 (dopamine receptor D1)
- GRIA1 (glutamate ionotropic receptor AMPA type subunit 1)
- PPP1R14C (protein phosphatase 1 regulatory inhibitor subunit 14C)
- TAAR1 (trace amine associated receptor 1)
- ADORA2A (adenosine A2a receptor)
- ATP1A3 (ATPase Na+/K+ transporting subunit alpha 3)
- CHRM5 (cholinergic receptor muscarinic 5)
- IL6 (interleukin 6)
- CLOCK (clock circadian regulator)
- OPRD1 (opioid receptor delta 1)
- GPRASP1 (G protein-coupled receptor associated sorting protein 1)
- LMO4 (LIM domain only 4)

Set: abnormal behavioral response to addictive substance
any anomaly in the behavioral response induced by an addictive substance, such as induced hyperactivity or stereotypic behavior (Mammalian Phenotype Ontology, MP_0009748)
Link: http://www.informatics.jax.org/searches/Phat.cgi?id=MP:0009748
